Organism: Homo sapiens
Source: Harmonizome dataset COSMIC Cell Line Gene Mutation Profiles
Set type: cell line
Association: gene-cell line associations by mutation of gene in cell line
Measurement: gene mutation by data aggregation

Genes (401):
ABCA12, ABCA4, ABCA6, ABCA9, ABCC10, ABCC2, ACACB, ACO2, ACOD1, ACSM1, ACTG1, ACTL9, ADAM30, ADAMTS12, ADAMTS18, ADAMTS5, ADGRD1, ADH7, ADRA2A, AGL, AKAP3, AKR1C4, ALDOB, ALG1, ANK3,
ANKRD52, AOAH, AP1B1, APBA1, API5, APOBEC4, AQP7, AREL1, ARG2, ARHGEF10, ARHGEF7, ASAP1, ASAP2, ASPH, ATG4B, ATP10D, AVIL, AXDND1, B4GALNT1, B4GALNT3, BCL2L12, BEX2, BLK, BMX, BRAF,
BSN, BTC, BTNL3, BZW1, C1S, CACNA1E, CACNA2D3, CAPS2, CAT, CBLN1, CCDC144A, CCNF, CDK5RAP3, CDS1, CENPB, CEP63, CERS4, CFAP58, CFAP74, CHST1, CHST12, CIMIP2A, CMYA5, CNGA1, CNTNAP2,
COL14A1, COL15A1, COL19A1, COL22A1, COL4A3, COL6A6, CRISP2, CRP, CSAG1, CSMD1, CSMD3, CTNNB1, CTSZ, CYP1A2, CYP2A7, CYP4X1, DAP, DCHS2, DCP1B, DEFA4, DENND2A, DEPDC1, DGKQ, DIPK1B, DISP3,
DMXL2, DNAAF1, DNAH5, DNAH6, DNAH8, DNM3, DPF2, DPYSL2, DTHD1, DUSP22, EEA1, EEF1A2, EFTUD2, EIF4G1, EPB41L1, EPHB4, EPHB6, EPSTI1, ERC2, EXOC2, FAM111A, FAM47C, FANCI, FBH1, FCER2,
FICD, FIP1L1, FLG, FSIP2, FUS, FUT6, GABRA2, GARRE1, GEMIN4, GJB2, GJB6, GNAS, GPR32, GRAMD2B, GRIN3A, GUCY2C, H2BW2, HADH, HAO1, HBP1, HCAR3, HGF, HHATL, HHIPL2, HIPK4,
HLA-DRB1, HSPA5, IFIH1, IGHMBP2, IL1R1, IMP4, ING1, INHBC, IQCN, IQSEC3, IRF2, ITGA9, KANK4, KANSL1, KCNB2, KCNH8, KCTD21, KIR2DL1, KIR2DS4, KLC4, KLK7, KMT2E, KRT27, KRTAP4-3, KY,
LCE2B, LIAS, LIPF, LRFN1, LRGUK, LRPPRC, LRRC10, LRRC4B, LRRC66, MAP2, MAPK12, MBNL2, MCAM, MCOLN1, MED1, MEN1, MGAM, MGAT4C, MIPEP, MLLT1, MMP16, MMP24, MOB3A, MOGAT3, MORN1,
MRPL49, MRPS22, MTHFR, MUC12, MUC16, MUC3A, MUC3B, MUC4, MYH1, MYO3A, NAT1, NBPF10, NCOA1, NCOA3, NEK5, NFIC, NID2, NKAIN4, NLRP1, NLRP12, NLRP2, NOC2L, NPAS4, NPEPL1, NSUN5P2,
NUP205, OPA3, OPRK1, OR2A14, OR2D2, OR2T6, OR4D9, OR4M2, OR4N4, OR52D1, OR52H1, OR5B3, OR5K2, OR6C68, OR6K2, OR7G1, OR9G4, P2RX1, PADI1, PAH, PAK3, PAM, PARP4, PASK, PCDH17,
PCDH8, PCDHA11, PCDHA3, PCDHB11, PCDHB14, PCDHB7, PCDHB8, PCDHG@, PCDHGA2, PCDHGB1, PDE4DIP, PDZD2, PEG3, PER1, PHF2, PHKG1, PIP4K2A, PIPOX, PLCG1, PLEKHS1, PLXDC2, PLXNA2, PNISR, PNMA8B, POLN,
POLR1B, POM121, POM121L4P, POTEG, POTEI, POTEJ, PRKD1, PRKG1, PROM2, PTPRT, PTTG2, RAB13, RAD50, RASA2, RASGRF2, RDH11, RDH16, RFC2, RFLNB, RFX3, RHEBL1, RIMS1, RIN2, RNF125, RPH3A,
RPUSD2, RXFP1, S100A4, SCN9A, SEMG2, SERPINA6, SERPINA7, SFSWAP, SFXN4, SH2D6, SH3PXD2A, SIGLEC1, SKIC3, SLC10A1, SLC16A6, SLC17A6, SLC25A28, SLC25A52, SLC2A1, SLC35E1, SLC37A3, SLC38A6, SLC4A11, SLC4A1AP, SLC9D1,
SMARCA2, SORBS2, SOX13, SPDYE1, SRRM4, SRSF9, ST6GAL2, STT3A, STX16, TAAR1, TAOK2, TARS2, TBCE, TDRD5, TDRD6, TENM4, TFF2, TGM6, TMEM176B, TMEM25, TMEM63C, TNFRSF1B, TNFSF12, TNFSF12-TNFSF13, TNIK,
TP53I3, TPSB2, TPTE, TRIM49C, TRIM56, TRIM67, TRPC7, TTBK1, TTN, TXK, UGT2B4, UGT3A1, UGT3A2, UMODL1, UNC80, USH2A, USP25, UST, UTP14C, UTRN, VANGL1, VCAN, VCF2, VRTN, VTN,
WASF3, WDFY4, WDR17, WDR47, WNK1, XIRP1, XIRP2, XRN1, ZER1, ZFHX3, ZFP42, ZIM2, ZNF174, ZNF182, ZNF222, ZNF253, ZNF486, ZNF584, ZNF649, ZNF655, ZNF687, ZNF714, ZNF730, ZNF831, ZNF841,
ZNF862

Set: SK-MEL-1
